microRNA set: GO0015889 cobalamin transport
Species: Homo sapiens
Database: miEAA, miRWalk GO mature

microRNAs (1):
- hsa-miR-26b-5p
